# immunodeficiency 69

Organism: Xenopus laevis
Source: Alliance of Genome Resources disease annotations
Evidence codes: IEA electronic annotation

A T cell and NK cell immunodeficiency characterized by increased susceptibility to disseminated mycobacterial infection and failure of T and NK cells to produce gamma-interferon when stimulated in vitro that has material basis in homozygous or compound heterozygous mutation in the IFNG gene on chromosome 12q15.

Associated genes (2):
- ifng.L (interferon gamma L homeolog): implicated via orthology, IEA based on IFNG (Hsa)
- ifng.S (interferon gamma S homeolog): implicated via orthology, IEA based on IFNG (Hsa)

Identifier: DOID:0112006
Synonyms: IFNG deficiency, autosomal recessive; IMD69; immunodeficiency 69, mycobacteriosis; immunodeficiency 69, mycobacteriosis, autosomal recessive
Parent terms: is a autosomal recessive disease; is a T cell and NK cell immunodeficiency; is a Nontuberculous Mycobacterium Infections
